Relations of Homo sapiens HTATIP2 in curated interaction databases, through Pathway Commons

HTATIP2 interacts with ABHD4 (IntAct/BioGRID) [PMID 32296183]; ACSL4 (BioGRID) [PMID 21252234]; AMOTL2 (IntAct/BioGRID) [PMID 28514442, 33961781]; AQP6 (IntAct/BioGRID) [PMID 32296183]; ASAH1 (IntAct/BioGRID) [PMID 28514442]; ASF1A (BioGRID) [PMID 15073177]; ATXN1 (HPRD) [PMID 16713569]; BCAR1 (BioGRID) [PMID 33001583]; BRD2 (BioGRID) [PMID 31753913]; CAPZA2 (BioGRID) [PMID 35831314]; CARM1 (BioGRID) [PMID 35831314]; CFTR (IntAct) [PMID 35156780]; COQ9 (BioGRID) [PMID 27499296]; E2F1 (BIND) [PMID 12808131]; EHHADH (IntAct/BioGRID) [PMID 32296183]; EMP3 (IntAct) [PMID 30614533]; ETS1 (HPRD) [PMID 18537194]; FAM209A (IntAct/BioGRID) [PMID 32296183]; FITM2 (IntAct/BioGRID) [PMID 32296183]; GEMIN5 (BioGRID) [PMID 35831314]; GET1 (IntAct/BioGRID) [PMID 32296183]; HDAC6 (BioGRID) [PMID 21220424]; HNRNPK (BioGRID) [PMID 35831314]; HSD17B11 (IntAct/BioGRID) [PMID 32296183]; IMPDH2 (BioGRID) [PMID 35831314].
HTATIP2 interacts with JAGN1 (IntAct/BioGRID) [PMID 32296183]; JPH1 (IntAct/BioGRID) [PMID 32296183]; LSM14B (BioGRID) [PMID 35831314]; MACROD1 (BioGRID) [PMID 33961781]; MIEF1 (IntAct/BioGRID) [PMID 32296183]; MPPE1 (IntAct/BioGRID) [PMID 28514442, 33961781]; MTIF3 (IntAct/BioGRID) [PMID 32296183]; NCBP1 (BioGRID) [PMID 35831314]; NCOA5 (IntAct/BioGRID/HPRD) [PMID 15073177, 28514442, 33961781]; NFKB1 (BioGRID) [PMID 35831314]; OTOA (BioGRID) [PMID 33961781]; PITPNC1 (IntAct/BioGRID) [PMID 32296183]; PLIN2 (IntAct/BioGRID) [PMID 32296183]; PRKAR1A (BioGRID) [PMID 35831314]; PRKCA (BioGRID) [PMID 35831314]; RAB5A (BioGRID) [PMID 21252234]; RABGGTA (BioGRID) [PMID 35831314]; RAD50 (BioGRID) [PMID 35831314]; RCC2 (BioGRID) [PMID 35831314]; REEP4 (IntAct/BioGRID) [PMID 32296183]; RETREG3 (IntAct/BioGRID) [PMID 32296183]; RNF40 (BioGRID) [PMID 35831314]; SEC23IP (BioGRID) [PMID 35831314]; SH3GLB1 (IntAct/BioGRID) [PMID 21252234, 32296183]; SLC10A6 (IntAct/BioGRID) [PMID 32296183].
HTATIP2 interacts with SSH3 (BioGRID) [PMID 35831314]; TGOLN2 (BioGRID) [PMID 35696571]; TMEM115 (IntAct/BioGRID) [PMID 32296183]; TMX2 (IntAct/BioGRID) [PMID 32296183]; TRAPPC9 (BioGRID) [PMID 35831314]; TRIM25 (BioGRID) [PMID 29117863]; TRIM28 (BioGRID) [PMID 35831314]; TSNAX (BioGRID) [PMID 35831314]; TUBA8 (BioGRID) [PMID 32296183]; USP48 (BioGRID) [PMID 35831314].